Organism: Rattus norvegicus
Source: Institute of Bioinformatics, Enrichment Map gene sets
Note: members projected from human orthologs

Genes (19):
Bcar1 Cdc25c Cdk1 Crk Dok1 Fyn Gab1 Jun Map2k1 Map2k2 Met Nfkbia Ptk2 Ptk2b Pxn Raf1 Ret Rps6ka3 Th

Pathway: GDNF
